ZNF280A (zinc finger protein 280A)
Homo sapiens, GTRD 20.06

Method: at least one ChIP-seq meta-cluster of the factor in the promoter, -1000 to +100 bp from the transcription start site

Bound genes (3073):
PFDN4, SLC16A5, E2F6, COQ5, CALM3, SNRPB2, TRDMT1, HSPA8P15, G6PC3, IPO11, SRP19, DTYMK, DCPH1, TRAPPC2, MED18, PHF12, KLHL12, CYP17A1, PLEKHG2, ENSG00000267140, UQCC3, DCTN1, RPL38, STX16, ING5,
ZNF576, VWA7, ATAD2, MAPK11, TOMM40L, ATF6-DT, AC100835.1, SMG7-AS1, EXTL3, MGRN1, AL359764.1, HOXC10, FEM1C, KRAS, ARHGAP32, CENPP, PLK2, ITGAL, MON1A, SSR3, UXT, UQCRB-AS1, ENSG00000264538, SMIM26, DKK1,
SMG5, LINC01089, MTHFD2L, KIAA1328, ANKRD13C, EXTL2, GTF3C3, AC254629.1, RPL24, MIA3, RPL5, NDUFA12, AL354892.1, SHF, RPS19BP1, ITGB3BP, METTL17, AC008686.1, ACADSB, TMEM41A, ZNF391, TRIM67, ZNF793-AS1, B4GALNT1, MRPL21,
PSTK, ENSG00000223398, PMEL, BMS1P4-AGAP5, KANSL1, PBK, AC078909.1, MARK4, GRN, KDM2B, SERPINE1, PUS10, DNAJC14, BCL11B, TOB2, AL121583.1, SPATA17, PALM3, POLR3E, ENSG00000228144, MRPL36, NELFB, YAP1, RALGDS, GAMT,
ZNF791, NEMP1, CYCSP5, TMEM272, RPL37A-DT, GGCTP1, KIAA0586, ZNF567, CEBPG, ZNF280D, ENSG00000228340, MRTFA, ENSG00000224157, GSTCD, CCT5, ZCWPW1, WDR26, ZNHIT3, BOD1, ENSG00000254732, VPS50, NDUFS3, ENSG00000256164, TSLIG3C, ADK,
POLR2M, EFHD1, PRSS27, RPS3AP55, MTREX, BPTF, PSMF1, MIR7-3, U2SURP-AS1, CCDC92B, ZNF616, OTUD7A, NORAD, COL5A1, RNF212B, ENSG00000268173, SYP, MYO10, ATP8B3, ABCA17P, SCP2, GLUD1P3, FASTKD2, LBHD1, AC127537.1,
NME7, CDK19, TTLL7, ENSG00000255326, INSR, EXOSC3, PIGU, ENSG00000258101, SLC26A6, NUF2, INO80E, MT-RNR1, FASTKD5, STMN3, KRTDAP, PPP5D1P, TBC1D28, LOC100507250, RPL36A, ENSG00000167807, ENSG00000238221, BIN3, COG2, H3C9P, TVP23B,
TRIM46, OR10J4, ZFP1, RPS20, DCTN4, KMT5B, GPBP1, ZMPSTE24, VPS13B, WDR31, RNA5SP304, SRRM2-AS1, DPAGT1, RPS3A, AC010336.2, LRRC8A, C10orf88, NDUFB1, ENSG00000277509, STK24, RPS23, RAP2A, ENSG00000237419, TM9SF2, KATNAL2,
ENSG00000256377, ALG10, ZNF569, AP3S2, ATP11C, RAB7B, BRWD1, ADPRHL1, LSG1, ABCB9, SRRD, EIF2D, PACSIN2, IRF9, RNF130, ENSG00000253335, ERCC6L2-AS1, CDKAL1, CYSRT1, DUSP6, VRK3, ZNF747-DT, ARL5A, CREB5, ZNF284,
TMEM222, BRPF1, VPS28, PPIG, FHL2, SDHAP4, LDHA, SMAP2, SREK1IP1, MKRN3, ZNF408, SPAG8, DYNC2I1, GFM1, ENSG00000273269, PRRG2, SNORA13, OTULIN, AP3B1, ZNF503-AS2, CAST, SUMO2, NKAP, RNF152, ENSG00000260927,
AP000347.2, HIRA, ENSG00000261429, MPP2, MED23, LOC127814295, IRGQ, ZNF337, TPH2, LRRC1, RAB3IP-DT, ENSG00000279752, ENSG00000255508, KIAA1143, SNRPD3, TSSC4, RAB39B, YAP1-DT, ENSG00000267314, SBF2, AC004771.3, ENSG00000256843, ENSG00000064489, C19orf12, SBK1,
PSMB3, ENSG00000144455, AC034229.3, MRPS34, RN7SL521P, SLC2A1-DT, ZNF213-AS1, ZNF280B, DDX55, COMMD4, GLIS2, YIPF3, LRRC49, ZNF540, CHD9, NRAD1, NSL1, DNAJB12, PRR3, AC034229.2, PDE7B, ENSG00000215067, ENSG00000214067, WDR36, ALG14,
NECAP2, CICP12, WEE2-AS1, NKAPP1, PIK3R1, Y_RNA, FBXW9, LINC00687, RMND5B, ENSG00000111780, PARP3, MEF2A, SHTN1, ACSF3, AC018521.3, ZNF155, CDC45, TMED2, AP001107.5, FAN1, SRRM2, PARP6, LRFN3, WDR25, ENSG00000234004,
LUCAT1, SECISBP2L, PCYT1A, AC005972.3, SEC11A, PCCA, ZNF75A, AGGF1, PARP2, ZNF383, SUPT7L, ZDHHC12, ATP6V1F, TRMU, GRIPAP1, ENSG00000245526, ATP5F1A, FGF18, PDHA2, ACBD4, KLHL22, SUPT4H1, AP3B2, BIVM, ENSG00000245552,
AKT2, CCDC57, EZH1, GPC6, CACNA1A, TSR2, AC246785.3, CDIP1, IFI30, MRPS14, MDM2, LOC124903629, MB, AP3M1, SLC14A2, GTF2F2, KCNIP2-AS1, ENPP3, IKZF3, HERPUD1, PPP1R9B, METTL15, RNU6-238P, SHMT2, FAM114A2,
SEC23B, MIR3913-1, GUSBP11, CDC42SE1, KRT32, ABT1, GPATCH2, ENSG00000267370, TMEM248, NLGN1, TSPAN10, CCDC169-SOHLH2, ZNF200, CSNK1A1, COL11A1, SCIRT, DOP1A, LINC01392, MIR525, PRR14, VPS9D1, TUBA1C, ZNF580, ENSG00000235082, HNRNPD,
TCF3, ANXA4, C3orf38, ENSG00000262879, NDUFB3, EPHA7, MINCR, LEF1, TMEM101, WDR13, CSDE1, ENSG00000188850, PABPC4, SEMA4B, NME1-NME2, ZNF687-AS1, SIRT4, CD8A, ENSG00000246250, LINC01962, PCSK6-AS1, RPF1, SARS2, DLST, INTS10,
HYCC2, GTF2B, ODR4, MIR1302-3, CCDC28A, HSPG2, RNF187, ENSG00000260657, REEP3, RNF19A, ENSG00000233396, PRKCI, MIR7974, INTS14, NVL, MEIS2, LINC00466, FBXO21, MDC1, CUL7, CFAP74, MKLN1-AS, SKIDA1, LGI4, VTRNA1-1,
NPL, NCOA7, TRIM41, SNAP47, C1orf53, AC092336.1, KRT8, ODAD3, PRRC1, CES2, ENSG00000270316, METAP1, RNU6-362P, SLC3A2, RMP24, ADAM15, MNT, MRPS17, ENSG00000255054, ZNF829, RGS9, CES3, DNM3, NR2F1, C2orf42,
TMA16, GLI1, TENT4A, LOC101927344, C17orf75, NIPA2, CSF1, ENSG00000260249, UBE3C, CIDEB, AL031665.2, EXD2, RNU5A-1, ALOX12P2, C19orf38, CCDC28A-AS1, ADISSP, SHARPIN, CCN1, PPP2R3C, BTBD2, FBXO28, SKA2, KHDC1, AC233992.3,
POLR3F, ENSG00000257433, ZNF428, ZNF236-DT, CRCP, ITGA2-AS1, AKAP10, MYO1C, ENSG00000205464, C1QL4, ZCCHC2, TUT7, ENSG00000230204, KYAT1, ZNF608, KCTD5, RPL36, BRWD3, AL359711.2, ENSG00000250933, RPS2P57, SVIL, LOC646012, AQR, PAFAH2,
LAT, ETS2, NSFL1C, FBXL20, AP4E1, GINS3, BBS1, PARK7, ATXN2L, NMRAL1, DNLZ, FKBP3, TIMM29, KATNBL1, NDUFC2, IFTAP, SCN8A, C20orf203, ENSG00000280023, RANBP2, ZNF571, EOGT, BHLHE40-AS1, CCDC59, AL139035.1,
ENSG00000260101, UQCC6, EXOC1, ZNF599, MRPL16, AC022098.2, NUP107, COX15, CDC25C, ELOVL6, RSRC1, MAST4, ZNF771, AC010271.2, ENSG00000228293, CSK, HNRNPA1, SNX14, ZNF793, MTF2, ACBD3, TFAP4, DPY19L4, MRPS18C, GABPA,
COPS4, MCIDAS, SLC35D1, NOS3, DROSHA, MYPN, GRB2, MIR3681HG, ZFP90, THAP9, POLR2I, BRD3OS, DNAJC27, ALG3, MTRFR, ERAL1, CAPS2, PIGO, HROB, IRF2BP1, ENSG00000253603, COL6A1, C11orf68, ZSCAN25, ZNF34,
PLXDC1, RPL37, PTRH2, DDX23, AC118553.1, KMT2A, HSCB, ARL8B, CCDC77, BFAR, MCAT, TCP11L2, MXI1, PDE11A, TAF13, ZNF687, ENSG00000228432, PTEN, SENP1, WRNIP1, CCDC88A, LINC02945, DNM2, CHD2, LINC01411,
SCFD2, TEX38, DHX29, GMPPA, SETD1A, ENSG00000267165, ENSG00000261424, MRPS5, TXNL1, OTULIN-DT, TPBG, FBXO27, PIK3R3, XPNPEP1, FLNC-AS1, PIK3CA, ENSG00000225760, ZNF503, UBFD1, RNF32, IBA57-DT, AC103925.1, ACTL8, ILF2, PARN,
PPM1F, PTGES3P4, STK40, PLXNB3, DRC9, ATP5PF, TAS1R1, JMJD1C, MORC2, LOC101929657, PDZD2, PCBP2, ARHGEF1, AC000120.1, ENSG00000270876, USP44, EID2, PTPRA, MOB3A, BLTP3B-DT, RPL36A-HNRNPH2, ENSG00000222448, S100PBP, TCEANC2, ANKRD36B,
LRRC37A5P, ITPRIP, WTIP, TSC22D3, PDXK, ZMYM4, ANKRD13A, ADGRL1, WDR77, MRPL58, RNVU1-32, CASTOR3P, TSNAX-DISC1, CGGBP1, CHST12, SCAMP1-AS1, AC005342.1, LCP2, PIMREG, CNOT6, GPR161, CUL4A, SLC24A1, ENSG00000171714, RAD21,
ENSG00000213731, ZC3HC1, TRIM2, MRPL20, MIR638, UQCRC2, LOC124903098, FANCM, ECHDC2, MIR7-3HG, HMOX2, RBBP7, DNAH2, STMP1, NCAM1, ZNF613, CNIH3, ENSG00000270259, HEATR1, LINC02366, FYN, GNB2, LOC124903101, SRRM5, SNHG7,
BPHL, ENSG00000279306, ADPGK-AS1, LINC01730, LIFR, AC245014.1, CDC42EP1, LINC01227, IDH3B, ZNF668, ZDHHC5, U62317.1, FBXO34, AL365436.2, DEPDC1B, CFAP418, C19orf53, AC005523.1, MT-TT, AL157400.5, KRTAP4-6, NUDT3, RHOF, ZNF276, STOML2,
AC073316.2, EXOSC6, CRYM, BRINP2, XCR1, ENSG00000216316, DYNLT2B, VTRNA1-3, DGKA, PDCD5, HDAC5, FAM117A, NCAM1-AS2, ENSG00000237453, LIN9, PLXNA3, TBX6, LOC105376805, HNRNPH3, OFD1, TTC39A, FITM2, SPTBN4, ERCC1, CNPPD1,
API5, BTF3L4, ECE2, PFAS, AGK-DT, CTNNB1, LINC00680, CDK12, SUGCT, LCORL, R3HCC1, ARRDC2, SFXN4, ENSG00000258957, FERRY3, ENSG00000256155, AP005329.3, CCAR2, AL109811.4, AFTPH, ASB8, KCTD14, ENSG00000267552, NIN, AC078846.1,
MIR9-1HG, NBAS, TIGD5, VPS52, CIAPIN1, FZD1, ALOXE3, MRPS12, KCTD10, KDM3B, MGAT1, CYRIB, ENSG00000268061, FIRRE, PSD, CALM2, NEO1, ZNF226, ARK2N, ENSG00000267740, GRM8, REXO4, MED29, MAZ, LINC02168,
ENSG00000235196, GMFB, SCAP, ACOT9, PACC1, SLC27A4, PCSK4, SAMD14, ENSG00000254442, AIDA, RPL13, JPX, PCSK6, ENSG00000272617, ANKRD40, AC131235.3, NDUFB5, PRKAB2, RNU6-409P, PEX13, NMNAT1, BRIX1, LRP12, DZIP1, ZNF579,
SNCB, ENSG00000251151, ITGA5, ERBB3, CITED2, USP15, MCEE, BCAN-AS2, ATP8B1-AS1, MTMR9, AL451085.1, PDE4A, KLHDC3, IGHMBP2, RNASE11, AC034102.3, ACTN1, MIR3928, RNU4-2, CDCA2, PROSER1, KLLN, PRICKLE2-AS3, ENSG00000204860, CDK2,
RBSN, UBE2F-SCLY, RNU6-1243P, ENSG00000283249, PIP5KL1, LUC7L2, MGST2, CDK1, HJV, PSMB6, ARL1, VTI1A, CCND3P2, ENSG00000224086, STAT3, LRRC37A3, SMC4, MICB, INTS6-AS1, ENSG00000259943, TMEM250, ARAP3, RBKS, LIMK2, ENSG00000255568,
RNU5A-8P, AC005696.1, NDUFB7, BANP, POMT1, SYTL1, POGLUT2, ENSG00000214999, LOC124904039, VANGL1, GDF5, AC099508.1, BPNT1, RNU6-9, RNASEK, ATF7-NPFF, ANAPC2, TRERF1, PCSK1, AGAP2, BX284668.6, HM13, XTBD1, HCG18, ZNF133,
PCBD2, PHF10, XPOT, ENSG00000004866, HNRNPL, TTC4, GTF2H4, ENSG00000203441, MRPL24, HSPE1-MOB4, TATDN3, KCNH4, ZNF283, APRT, TOMM40, SUB1, DNAJB6P7, ULK2, ENSG00000260498, APEX1, ARHGAP10, RRP9, ENSG00000283403, MIR3912, ALG5,
ABCA7, CCDC34, KLHDC10, ENSG00000244573, ZNF549, RMND1, SFSWAP, POM121L2, NFKBIL1, P4HB, CBX4, GBA1, ITPR1, REPS1, NCDN, GPR37, SLC35A3, MYO19, MRPL48, H4C8, C5orf22, AC139530.1, FUCA2, AC242426.3, FAM228B,
CAPRIN2, TLE6, PLEKHB2, MTR, TACO1, MIR606, OPA1, WDR83, KNL1, KIAA2013, NDUFAF1, PRKDC, WDR11-DT, UBE2F, KDM1A, HMGXB4, SESN3, KPNB1, ALS2, RCOR3, AMN1-AS1, ENSG00000258446, MLEC, KIF3B, ENSG00000174840,
ATF7, ENSG00000225336, TMEM82, CPSF1, ABCD3, LOC105372244, ITFG2-AS1, FBXO22, SSBP2, RNU7-27P, CELF5, USP49, TDRD3, ARHGAP1, JOSD1, SSR1P2, PCSK5, KRR1, SLC11A2, OGFOD2, JUP, ATF7IP2, PRIM2, EGLN1, KLHL27,
SF3A3, PIAS2, CUTC, ENSG00000270761, SH3BP1, ENSG00000256861, ZBTB41, AC242426.2, PHC3, MPI, ZNF282, GSPT1, DTWD2, SYNPO2, DNAAF10, INO80B, ENSG00000180071, CASP7, ZNF670-ZNF695, KARS1P1, PLPP5, AAR2, CLU, PTPRG-AS1, LINC01007,
SNRPA1, TXNDC12, ZNF286A, LRRC23, ANXA2R, FAF1, TM4SF19-AS1, RAB11A, ATF6, LMAN2, RPPH1, NDUFC2-KCTD14, SPHK1, MIR4273, CSRP1, ZNF230-DT, GPRC5C, LINC00652, HDAC2, TYW3, FEZF1, HIVEP3, ARF1, CLN3, SMARCE1,
AC112220.2, COPS3, EP300, LHFPL1, POLR2C, ARHGEF2, ENSG00000250222, SEC62, ARPC4, PCDHGB1, DNAJC11, AC129492.2, POLR3A, KIFBP, FOLR1-AS1, LOC105369167, GABARAP, PTGER4, ZNF565, DHX8, VPS72, BORCS7, ARFGEF2, DHX37, ENSG00000260170,
LINC01569, NME6, TMEM198B, AC026471.1, RPS24, ITGA7, TRMT44, CDC123, PIK3CA-DT, RPL29, ELAC2, ELK4, GEMIN7, AGBL5-AS1, ARFGAP3, ENSG00000272741, SYMPK, UBQLN4, AC145207.2, ENSG00000230331, PKIA, CCT2, CACTIN, CSTF3, LINC02615,
UTP20, SPAG1, APBA3, RPS25P3, FRA10AC1, SLC25A28, TTC23L, FA2H, RNF145, RHPN2, TMTC1, ENSG00000242136, BRD4, GGN, MEA1, ZNF843, NOC3L, RTEL1, ENSG00000254111, BICD2, AC068418.1, CHEK2, STX16-NPEPL1, AC087388.1, TRIB3,
MIR3199-2, PLCH1, LOC400622, PRKG1-AS1, AC010327.5, TM9SF4, TFAP2C, ZNF165, ZNF833P, NDUFS7, UROS, ENSG00000230955, AHCY, ENSG00000259132, OXCT1, TUFT1, SLC39A8, MIRLET7IHG, ABHD13, BLOC1S6, GPR162, ARHGEF17, PEX12, ZNF570, FAM199X,
POP4, LOC105369885, ENSG00000256028, BEND3, ENSG00000228056, ENSG00000154874, B4GAT1, FBXO36, RHOT1, CTC1, SPDL1, RINT1, ENSG00000267422, CCDC124, MIR5708, MTF1, ZBBX, PSMD11, PDCD6IP, C1orf105, ENSG00000262660, TFRC, NEDD1, NEMF, LOC124900217,
ENSG00000273904, DDX19A, KEAP1, ENSG00000244513, TRADD, RGL2, ENSG00000259595, TYSND1, MRPL1, ENSG00000259307, ENSG00000200084, NEK5, ENSG00000267001, NUP214, ZNF227, C1orf220, IL6R, CCNI, ENSG00000278484, TNFRSF10C, MT-TN, PRPF39, TOR1AIP2, SKIC3, KCNT1,
RNU5E-6P, EFCAB7, ADGRA3, SNX9, TSC22D4, ELOVL2-AS1, CCDC159, HINT3, MIR5194, ZBTB35, MKKS, ENSG00000163156, PPIP5K2, GIN1, SAMTOR, FABP6, ZNF768, HEMK1, CMC2, SYF2, ENSG00000228624, SUMO2P12, C12orf57, DAB1, ENSG00000273049,
ZBTB14, ENSG00000159216, ENSG00000267475, NSUN4, CTNND2, NKIRAS2, ENSG00000229917, ENSG00000280426, ENSG00000230021, LPP, TNPO1, DRAP1, RPS14, G6PD, RNU6-236P, TMED1, DFFA, ARHGAP21, DIS3L, PPP4R1, TMEM50B, SMG7, TAOK2, OAT, UBC,
POLE4, CIAO3, AC068831.6, TAGAP-AS1, ENSG00000272721, RPA2, SERP1, DISC1, PCDH1, ZNF260, SMIM7, HIRIP3, CPLANE1, PTPN21, SSR1, TOX4, RTBDN, VPS4A, VTA1, ASF1A, RNU6-662P, C2CD2L, BMS1, ENSG00000271849, SIN3B,
ENSG00000248161, KDM5A, MRNIP, SPECC1-DT, NRDC, LINC03126, IRF1, LZTR1, BLOC1S1, IBA57, MRPS2, ARID3B, COX11, DCTN6, SLC35F3, RPH3AL, ATP6V1G1, SMIM12, SLC25A53, EMG1-1, DNAJC25-GNG10, RGS5, LAMP1, ENO4, OGT,
BRF2, AC008738.1, EXOSC5, KHDC4, AF129408.1, ENSG00000260173, TBC1D19, RPS2, AC110769.2, ISY1, AL034428.1, AL627171.1, LOC124900243, BAG3, EPCIP-AS1, ARHGEF37, DNAJC2, XPO6, GYS1, KMT2C, UXT-AS1, NDUFS4, UBE2I, SOCS7, ZBED3-AS1,
XKR6, KLHL20, TMPO-AS1, KIAA0319L, ISY1-RAB43, MTRF1, SCN2A, AP1S2, CREB3L4, MRPL54, WHR1, STOML1, ZNF385A, ENSG00000255790, ATPAF1, AP1G1, EEF1A1P23, MRPS31, BCKDHB, PFDN6, PDE8A, IRAK4, FOXM1, AGBL5, BRCA1,
KATNAL1, MICALL1, RTRAF, RPL19, AL020997.2, ENSG00000228288, ZNF629, MTIF2, FZD2, ENSG00000237126, NAPEPLD, EP400, ATP6V1G2-DDX39B, GNL3L, PRKCSH, NBR2, PTENP1, SLC25A23, GNE, MARS1, IST1, ENSG00000279901, UBE2V1, ADNP, LAS1L,
GNG4, CLSTN1, RAB2B, LOC124906209, DDX19A-DT, LUC7L, STX18-AS1, CCDC106, ENSG00000269145, PRKAG2, CCNC, KBTBD7, CLSTN3, PRECSIT, NASP, TTLL9, DCP1A, SAMD13, SYT7, REXO1, EPHX2, RAI14, LURAP1L-AS1, PPP1R37, TRMT1,
AC126773.6, RPS15A, POLR3B, MIB1, COMMD2, RFX5, CPSF4, NOXA1, CLNS1A, HSPD1, RN7SL449P, FAM149B1, PAXBP1-AS1, COL4A6, PTP4A2, ZNF561-AS1, ZSCAN31, UBOX5, CYP4X1, PNO1, RPS6, ALKBH3, MRPL13, ZNF30, AJ003147.2,
GUSBP2, SF3B6, GPN3, RPL3, RNU6-924P, EEF1A1P46, MAX, RPS26, LIPG, BLM, ENSG00000213509, DPP8, TAOK1, ZNF221, LINC02739, RPS7, SNHG11, AC139887.3, TSPAN15, GPAM, DDX18, PADI1, RPS4XP20, BRK1, LASP1,
CEP250, FEM1B, TRABD2B, WDR37, DUS3L, ENSG00000250519, RPS12P13, ENSG00000250299, LINC01909, ENSG00000224358, MTHFD1L, AMN1, RFX5-AS1, ENSG00000279539, WDR7, VAMP4, METAP2, CD46, WRAP53, ENSG00000267360, RNU6-1, MTBP, ENSG00000258790, MLST8, PCLAF,
EPS15, GGA3, ERCC4, DIP2C, HSPE1, AC022098.4, GFRA2, ENAH, TAF5, EIF3G, PRPF18, ZRSR2, MAN2C1, MCRIP2, BANF1, CYP27B1, TMEM209, RUVBL1, DTWD1, ENSG00000273297, RABGGTA, FEM1A, EIF2B3, MPHOSPH9, NR2F1-AS1,
KIAA1671, GFRA1, KICS2, LINC02868, NOC4L, LAMTOR2, LRRC8B, RBFADN, KDM3A, ZNF461, AL353708.3, MYO18A, NOP16, ENSG00000253845, ABCC8, AC010198.1, EML2, ARHGAP11B-DT, MRPS15, CLK3, CHMP6, IDI1, PSMD3, POR, SYNCRIP,
LZIC, ZKSCAN4, ENSG00000270982, ANG, UBR4, CNTN1, TAP2, ESS2, ZBED3, POLR1C, ZER1, BLZF1, ENSG00000226040, TIMM9, AC073508.3, TEX2, AF129075.2, CORO2B, ADPGK, RBM42, EIF4E, KAT6A, EMX2, TSFM, ENSG00000283352,
TMBIM4, RANBP1, DNAJC27-AS1, KCNIP2, TNIK, RTTN, TMTC4, LINC02608, BCRP2, CD83, TMEM179B, BCL7A, PTPRG, HIPK1-AS1, UBE2D3, PPIAP46, ATP13A4, ITGA11, GUSBP1, DNAJC18, MYL12A, MIR1538, LYSMD1, Z95114.1, KIF2A,
TBCB, METTL26, LOC105371773, ENSG00000265342, MIR641, LOC122526780, ENSG00000272438, BLTP3B, DNAJC19, MIXL1, TOP3B, ANKS3, SSNA1, ENSG00000268186, KLHDC9, KRTCAP2, MYO9B, PIK3R2, RPL6P28, KAT8, ENSG00000262099, RPL26, ENSG00000196826, FASN, PIGL,
SYNJ1, RPL7L1P9, FBXL8, ENSG00000227755, PRSS12, ARNT, WDR83OS, AARS2, ZNF607, SCAMP1, ENSG00000223478, RAB3IP, TBL3, UCHL1, HSD17B14, GORASP2, NECTIN2, PPP1R10P1, PDE4C, ZBTB40, SNORD46, ENSG00000177337, SSBP1, MEPCE, IGFL4,
LTBP3, SLC30A10, TSLIG3B, COIL, MT-TC, LOC100287290, RNU5B-1, GSK3A, MRPS33, NTPCR, KLKP1, ZNF747, PSD3, USP30, CAMTA2, GABPB2, ZNF683, NFATC4, SRCAP-AS1, ENSG00000198948, PPRC1, NFYC, ABCB10, SLCO3A1, ENSG00000250115,
APOM, ADGRV1, SPRED3, LOC392145, ENSG00000250264, GTF3C6, RPL35, NRIP3-DT, ADAT2, LOC124904154, SLX9, TOP2A, RNU6-1101P, MIR4773-2, HSPA6, TACC3, ZNF354A, ENSG00000272869, ABCA15P, TYW5, ASH2L, RPL37A, RPL22, BCL9, EGLN2,
GNAL, NXT2, PUS7L, DOT1L, CHD3, CASC2, SMARCA2, AC093248.1, NEU1, WWOX, CNTNAP2, CRHR1, NPM1, SOCS2, APH1A, ENSG00000250106, NOL8, SACK1D, ELOA-AS1, DHX16, ZNF561, ZNF285, FHL1P1, ENSG00000230530, LHX9,
CLUH, LINC02453, AL031432.3, PIGC, ENSG00000255198, AJ003147.1, ANAPC5, MAIP1, PPEF1, SACM1L, EPB41L4B, ENSG00000213046, TMEM59, WDR55, TFEB, CHIC2, TSEN15, ADAP2, SNORA78, ENSG00000272086, CRBN, ZNF223, FDX2, ACP2, UTP3,
CCSAP, NACC1, LIG4, RANBP10, SNX1, HMGN4, CSTF2, TADA3, ZNF230, LTB4R2, PI4K2B, PCNX1, ENSG00000261717, BCO2, THOC2, TBX18, SEC24A, ENSG00000219329, NR5A2, RNF43, AC004771.4, CENPU, PIH1D2, COL4A5, CXCL8,
RPS2P46, LINC00240, ENSG00000260007, RPL35A, NPHP4, NAE1, YTHDC2, NR1H3, YARS1, BCAR3, ZNF689, EPB41, COQ4, MMP15, DUS1L, JAK1, TRIP12, SNORD52, RPS2P3, CWC27, TIMM50, VPS36, PPIC, FRS3, CRISPLD2,
ADAMTS7, WNT2B, BCCIP, TACC2, CCDC180, DMP1-AS1, MRPL39, TSNAX, IPO4, PLD4, ENSG00000265428, ZNF572, CSPG4, ENSG00000255254, IDE, GPATCH4, LINC02953, LINC00853, WLS, LOC101060035, UIMC1, TRAPPC9, SNAP23, ZNF91, CD164,
ULK3, GALK2, ZNF875, ENSG00000214669, Z95114.4, SMPD3, ENSG00000271040, MIR3613, YWHAE, KIF15, COL16A1, SNRPE, SAAL1, PAMR1, ATP6V1G2, RPS6KA1, FEZF1-AS1, EPHA10, SNORD55, PCAT19, TFAM, ZFP30, ZNF529, NUP37, ENSG00000250654,
ATP6V0CP3, SLC35B1, DPH1, ABHD3, ZNF850, LTA4H, PEX3, MT-TA, ALG10B, FHIP2A, ACAP3, NUP205, IFT80, GOLGA3, STAT1, INTS12, BPGM, DYRK4, HEXIM2, SGSM1, RAB11FIP2, GARRE1, GCLM, DRG2, CFAP69,
ENSG00000130703, RNY4, MIR99AHG, LOC124902629, DMAC2, ENSG00000231471, MTCO3P12, TXNRD2, TTC5, KDM5C, ZBTB45, ENSG00000283525, AC009133.4, PSMD8, CHMP1B, RAB37, SRSF10, NOSIP, MATN1, ZNF263, ZNF205, TRPC4AP, ENSG00000215154, AC025437.4, FTCD,
GRHL3, TIA1, UCHL1-DT, LOC124903670, LINC01535, HCN3, TFDP2, AURKAIP1, USP3, PIK3C3, PHB2, FAHD1, AC008522.1, LYPD5, ENSG00000225506, TMCO1, SAR1A, EFNA1, SEC22A, DSTNP3, LSM11, XIST, SUZ12, UBE3D, BOLA1,
ZNF292, HMGA2, CARNMT1, KCNAB2, CPVL, DIAPH1, BRD2, DDB2, RBL1, METTL13, H2BC5, AC093523.1, SNORD115-3, ENSG00000226783, AC008760.2, BAG4, ARID1A, OBI1, CDK5RAP1, PIERCE1, TMEM259, ENSG00000213778, MGAT4B, MBTPS2, CAND1,
HACD1, ENSG00000266984, SNRPB, SORBS1, DTL, MRPL3, SNRPA1-DT, CEP120, FZD9, MT-TE, XPO5, MEX3A, TRUB2, PLD3, RESF1, KLHL32, AJUBA, SRRM3, ARID4B, CCNG2, MRPL46, TGS1, VPS29, CDC42, TUBGCP3,
TMEM9, RN7SKP140, TCF12, STAU1, AC022973.5, CCDC12, STUM, NUDT17, RPN2, RPL10, NR1H2, NHLRC2, DHPS, TTC33, AC098934.4, DHX40, ACSM3, TLN2, ENSG00000225205, PSMC2, RAD51AP1, SNHG29, STAT6, ENSG00000267173, BNIP1,
RGS20, ADRA1A, AC135050.5, ENSG00000255513, SPATA24, SLC2A1, KCTD18, GSTO1, DCLRE1A, COPS2, YIPF6, DAND5, AKR1B1, LRCH2, ZNF3, GFM2, FNDC3A, DNAJC7, ATAD3A, LRATD2, MIR7111, RNU7-1, RBBP5, MRO, LETM2,
BCL2L1, ENSG00000244879, SDHAP2, ENSG00000184220, SOX12, LRIF1, RPL21P25, VRTN, MIR5689HG, AL353150.1, ENSG00000186854, LAMA4, LITAF, RASGEF1B, INO80C, AC005972.1, DTX3, AL162171.1, EXOC2, MAPK7, HSPH1, EEF1D, USPL1, CASTOR1, Z98752.4,
ZBTB26, WDR73, UTP6, ADRM1, FAM216A, PSMD1, AGK, GTPBP3, AL031985.3, SNORA70G, NKIRAS1, SMG1, RPL10P12, KAT7, AF131215.7, ENSG00000268744, TARS2, PHF20, UBE3B, AC010761.5, ENSG00000259060, ODAD4, EXD1, LAMTOR5, H2AZ2-DT,
INKA2, NME1, ZNF425, AC091271.1, MIR6068, LINC00896, PAK4, EBF2, THAP9-AS1, RNU1-8P, SEC22B, ENSG00000272677, AC084082.1, COP1P1, RBM41, ACTR3, PAF1, RPL13P5, GGPS1, PEMT, MRPL19, MFN2, ENSG00000274430, CSNK1G3, ATG5,
OSGEP, ENSG00000277602, MRPS23, SEC13, EEFSEC, ALOX12B, CCDC38, DCP1B, ENSG00000279453, FBXO34-AS1, METTL4, GIPR, CFAP298, ZNF573, LINC00665, OMA1, VPS13B-DT, WARS1, DNM1L, CORO7, ZNF585B, DNPH1, DMAP1, AC087289.2, RPS6P1,
SELENOT, AC239800.2, COTL1, RPS27, ENSG00000258457, PSMG3, KDSR, INAVA, CBX1, FCMR, RMP24P1, CENPN, RHBDD1, YJU2B, MITD1, HELZ, MAN2A1, HYKK, TMEM167B, MIR615, TOMM34, LOC124904701, APLP1, IFT52, ENSG00000269590,
ATP5MC2, SLC30A7, ENSG00000225046, METTL25, TSNAXIP1, AC145285.3, DCDC1, GOLM2, TRIP11, MFAP3, TIGD7, RNU6-2, CCT8, DPM1, AC022509.3, RP9P, POLI, ARHGAP22, STX12, NUDT19, EIF1AD, ENSG00000280242, BCKDHA, VPS33A, MECR,
ENSG00000278880, CIRBP, ARHGAP23, CNOT4, RN7SL824P, SUPV3L1, VMP1, CWF19L1, SLC33A2, SMARCC2, TMEM69, PRKCE, CEP85, RFX1, NIPSNAP2, HMGB1, MPV17L2, DCTN6-DT, ASXL3, ACOT13, CCDC8, RNVU1-27, RAD23B, SAE1, RPS18,
AC053503.5, EXD3, LRP6, NUS1, MCM4, NUP54, ERI3, RPS15, CLTC, DNTTIP2, RARB, VARS2, DEDD, CASZ1, BAG6, INO80, WDR62, ERCC6L2, RCOR1, RNF220, PPP1R8, EIF3F, AC051619.8, UBB, HIPK1,
MBTD1, FOXJ3, LRRC8C, TMEM68, PCID2, AL162591.2, TEFM, DMKN, PLCE1, IL34, MRPL12, SNHG3, SLC39A3, ZNF582-DT, SRXN1, PNPLA3, SEZ6L2, PTCD1, ENSG00000280211, BRD7, AC087439.1, ENSG00000228044, TIMM22, RHOQ, ENSG00000276784,
TAFA2, VPS25, FBXW5, LOC100130612, DPP9, AL512652.1, U2SURP, SPEF2, MRPS11, SPAG7, SF3B4, NSD3, MT-TY, MT-ND6, ZNF224, AC015726.2, TMEM242, TNPO2, ENSG00000244676, MOCS3, ISG20L2, MTUS1-DT, PEX14, UFSP2, TNRC6B,
MAST1, PRORP, COQ8B, PSMG3-AS1, FBXO4, ENSG00000225975, RABGAP1L, MED16, EME2, ZC3H6, TULP2, ANKRD24, SNORD43, ENSG00000224505, CHP1, DMC1, ZFP64, RBM17, PTPN2, HNRNPUL1, PRR11, ARSK, VIM, SCYL1, NFKB2,
ZNF225, RWDD1, AMBRA1, ATG12, MED24, TTI2, DNAAF8, AMDHD1, PRPF31, ENSG00000280339, TNPO3, CFAP298-TCP10L, DTD1, AC015795.1, ENSG00000229582, ITPKB, ENSG00000156273, LGALS8-AS1, POLD4, EXOSC8, FCHO1, ZFP41, PHF23, ZDHHC6, CFAP20,
HPS4, TJP3, MAPK4, PPP6R1, STK11, ENSG00000111671, GRID1-AS2, TSPAN31, ATP5MJ, ENSG00000259522, SNAPC2, HEXD, CHCHD2, PRMT5, NSA2, SAR1B, AC114803.1, RN7SL100P, RPL30P3, AC020559.1, ZNF799, B4GALT7, MYL6, ENSG00000279401, ENSG00000214908,
RAD54L, ENSG00000100101, RASGRP3, GHET1, PTPN4, SNRNP27, PAXBP1, COX7CP4, DBF4B, H2BC26, CAPZA2, STING1, RNY1P2, NOL12, ENSG00000268790, TSPYL2, JMJD4, LRP3, MYO1D, SLC1A5, RNFT2, CDC6, CISD2, ENSG00000277108, PPARD,
RRN3P1, ENSG00000226314, AC093503.1, CELF3, ENSG00000261459, ENSG00000236349, ENSG00000279140, ENSG00000223503, IGFLR1, C19orf47, AL512625.2, ZNF426, VTRNA1-2, ADGRL2, AC009087.1, FAAH, COX6A1, RPS20P28, KLHL8, COQ3, MIR4521, STX18, EHMT2, CEP15, ENSG00000245750,
BCYRN1, PMVK, IGDCC4, FRMD5, ZNF473, COPS7A, COX16, ELAVL2, RNF32-DT, AP001160.3, FANCI, ZCCHC4, IMPG1, AFF1, C1QTNF2, ROR1, ZNF775, ZNF564, KIAA0753, ARL2BP, INTS5, SNIP1, WDR24, MKLN1, DHX33,
AC134043.2, TRIP6, SMPD4P1, ARPC1A, LEF1-AS1, NPR3, PPP6R3, PALB2, B4GAT1-DT, CLN6, MT-RNR2, CACNA2D4, DAZAP1, LGALS8, CCDC3, TTC17, LOC100422549, TRIM65, ADCY7, NFKBID, ZNF518A, AKAP8, WARS2, NIP7, ZNF420,
AC073314.1, WDR46, ZNF609, ELOVL2, VPS13D, RAD51, GNL1, NUCKS1, MEG3, CDC16, RPS4X, DGKG, LINC01547, JADE2, TSPAN4, CHFR, ARMC3, GPBP1L1, ZNF114, MDH1B, SLX4IP, LAMA5, ENSG00000254929, LOC124900237, ENSG00000263809,
ENSG00000258325, GRM2, ENSG00000271048, STPG1, AC009163.7, MNAT1, NDC80, RRP1, POFUT3, LSM5, NHS, SELENOH, LINC01285, TBX1, FAM20B, NPLOC4, RNF6, TMEM38A, FBXL17, RN7SL371P, SRFBP1, AC044849.1, DCTN5, ZNF329, RNU7-90P,
METTL2A, IFT38, ACD, LRRK2, MAPK14, BABAM2, MARCHF6, BRAP, DNAJA3, C12orf76, ZNF398, ZWILCH, ENSG00000229595, MAF1, GRPEL2, CARMIL2, ENSG00000279799, CRYZ, WDR45, MTERF4, ALDH7A1, AC103703.1, PRMT5-DT, HAGH, NFAT5,
ENSG00000139323, VIM-AS1, NREP, RPL27, TRIP4, SWSAP1, LINC01623, ZFYVE27, SLC39A11, RBM28, S100A2, ZNF821, RAF1, ENTPD1-AS1, ENSG00000279861, ENSG00000259467, GPRC5B, MRPL47, ZNF180, LOC100288637, FAM161A, RGMB, MYCBP2, AP005432.1, YPEL3,
PGS1, ENSG00000248925, ZNF862, RNA5SP21, RYR1, BHLHE40, ZNF566-AS1, SRRM1, LINC01144, THAP10, C1QBP, LUZP1, LSM1, RN7SL154P, YTHDF2, N4BP2L2, RABGAP1, RPL15, PRKAA1, TBC1D8B, MKRN2, SNORD54, UFC1, AC073525.1, H2AC11,
ENSG00000261348, PARD6A, LOC100421074, RPL18P10, TOMM6, MIR4519, KAT6B, DTNA, ZNF581, TAMM41, OPTN, GTF3C5, TARDBP, DOCK5, SNRNP70, AAAS, HAUS8, DNMT1, TTLL1, AC073896.4, DNAJC25, LAMTOR5-AS1, AC008115.4, HERC5, FBXL15,
ENSG00000228737, MLH1, HIGD1C, HDAC8, MAPKBP1, OLIG2, ENSG00000238055, MIR1289-1, KPTN, PURPL, GFER, NUP43, SLC44A1, ENSG00000280230, CSTPP1, SIKE1, MTAP, WIZ, KCNB1, OTUD7B, TRNAU1AP, MICAL3, NMT1, NDUFS2, EWSAT1,
ENSG00000249069, PHKA2, EMC4, PLLP, HELQ, FABP5P3, AC022706.1, ENSG00000280734, CABLES2, ENSG00000279853, ENSG00000261832, CDHR3, AHCYL2, METTL9, DHRS13, TPI1P2, MBL1P, EXTL3-AS1, C1orf74, IFI6, ENSG00000281348, PPP1R14B, TLE2, RABGAP1L-DT, ARHGAP30,
KXD1, AIFM1, EMG1, SEC31A, CEBPA-DT, VPS45, ZDHHC8, NDUFA11, PEPD, VARS1, AL513211.1, ADSS2, ENSG00000216621, AL358933.1, RNF185, SSR1P1, ENSG00000275198, MTOR, NES, TPR, CFAP70, LOC121627959, TNRC6C-AS1, P3H4, UTP18,
ATG101, LOC124901355, FMC1, RIOK2, CSTF3-DT, PDE6D, HTR7, UNC5B, SET, DDAH2, RCC1, GPRC5D-AS1, FST, UTP25, LSR, ENSG00000273674, USE1, PAGE1, MEGF8, NOXO1, ENSG00000280229, ENSG00000243024, CIAO2B, WDR59, ENSG00000229237,
OSGIN1, RARS1, MYNN, NAA35, ENSG00000280291, CBLN3, CASC11, ZMAT2, KCTD9, CFDP1, ENSG00000120341, ZNF566, CTDSPL2, FOXK2, ROCK2, TTC23L-AS1, UFD1, CELF6, AC135048.3, MAP1LC3B, AL035658.1, UQCRB, NHLRC3, MRPL40, ENSG00000120709,
H4C16, EIF2B5, RPS20P29, ENSG00000238166, SMG8, TPGS2, ZNF670, LLGL1, NOL9, MIR4662A, ZNF225-AS1, CPSF2, THAP8, WDR11, ENSG00000205794, SGMS2, OGA, VPS33B-DT, RAD1, MT-TF, Z82244.2, PANK1-AS1, MRPL44, MRPS31P5, UBE2L3,
ASPHD1, LINC02777, SLC4A1AP, STAM2, TNFAIP8, ZNF770, DIS3L2, COG8, AC087623.2, RPS8, CEBPA, SNRPF, VPS33B, HUS1, SIRT6, NKAPD1, SGO2, EIF4E1B, PFKM, CCT7, RPL6, RSRP1, TRMT2A, ZNF490, ENSG00000276919,
AL590302.1, ENSG00000249028, AC108134.2, DZANK1, PCF11, PITPNB, ENSG00000235354, RNY1, PPM1J, CALM1, ZNF582, POU2F1, ENSG00000283269, POLR2J4, FBRS, AURKB, MAN2B2, CALCOCO1, ENSG00000253720, BCAS3, OSBPL1A, MICAL1, ENSG00000258017, RPS19, CCDC107,
WBP4, RPL7P3, LINC00339, NEK7, ZNF641, CITED1, ALDH1A2, ATXN7L1, PLCB4, ZNF749, ENSG00000273432, SDHAF3, CNDP1, SORBS3, ATG4C, RNASEK-C17orf49, LCNL1, CAMK2B, RFXANK, SMARCD2, RRP15, SESN2, TMEM79, ENSG00000267446, CIZ1,
NAGPA, ENSG00000230882, KCND1, IKZF4, PCTP, NUDT5, GCLC, INTS7, PPIF, LINC02026, RPL4, YWHAQ, CEP85L, RETREG2, GARIN1B, ZNF213, TSNAX-DT, RNASEH2A, ENSG00000124593, MRPL30, ZNF358, YJU2, VDAC3, SOX2-OT, PSD2,
ENSG00000204709, VGLL4, PTMA, ZNF879, IGF1R, TUG1, ENOSF1, LURAP1, KBTBD4, ATF7IP, C2CD5, ENSG00000166272, SIAH1, SNHG17, STX6, B4GALT2, STXBP4, MKNK2, KPNB1-DT, TMEM130, BORCS8, CD151, YIPF2, PNP, RNU2-23P,
ARPC5L, Metazoa_SRP, HACL1, ZNF8, VPS51, RGSL1, ENSG00000258311, DCAF8-DT, RCCD1, ZNF678, TBC1D15, APOLD1, NAB2, BTK, CISTR, BROX, ENSG00000273654, CLK4, ENSG00000253907, GFI1B, KDM4A, PLS1, CCDC187, MCF2L, PIN4,
MYL6B-AS1, ZSCAN16-AS1, ATP5IF1, SYT4, AP3S1, SDHAP3, ZNF212, ARMC8, ENSG00000264545, ZNF790, TRIM39, RNASE4, PSMG1, ZNF106, IZUMO4, MIR762HG, H4C4, ALG1, ENSG00000173810, RPTOR, OGFOD3, EPC1, UBE2Q2, NTS, CATSPERG,
ENSG00000181222, FBXW4, KANSL3, BUB3, SYF2P2, NKAIN1, DDX51, EARS2, TUT1, TEDC1, UQCC1, DNAJC6, PLEKHM3, LINC01132, RERE, FAM222B, GOLPH3, EIF2S3, HSP90AB1, RMRP, DSTYK, RNY3, INO80B-WBP1, C1orf159, EDC4,
CFAP61, ZSCAN16, ZNF620, FAM227B, ENSG00000259171, UBE2V2, COX19, KCNJ4, LGALS3BP, HCG25, SPECC1, MIGA1, LOC124904542, CCDC169, C8G, ZNF335, TCTN3, GUCD1, RPL7L1, DGLUCY, ABCD1, AC011445.1, BMS1P4, KMT2D, RNF157,
TXNDC17, ENSG00000228956, RNU4-71P, FGGY, PDCD6, ABCA3, BIRC5, RPL7AP70, LMNA, LINC02846, KIFC1, DIXDC1, SLC2A4, ZBTB4, CRTC3, MEX3C, ZNF605, ENSG00000272921, RNU6-545P, SAMD11, ENSG00000279886, FBXO31, EIF5A, SNX12, ZNF8-ERVK3-1,
AC008572.1, TNR, DDX52, ENSG00000240131, GINS1, NFIC, ARPC4-TTLL3, ENSG00000267179, TMEM170A, POC1B-GALNT4, CCDC91, DAGLA, CREBL2, C6orf89, SLC25A44, INSYN2B, SRCIN1, C3orf49, ENSG00000273137, ENC1, SORD2P, MPHOSPH10, SYDE2, TBC1D13, PAM16,
DDX60L, MARK1, GNAI2, SNHG32, NDC1, TFPT, ST20, IQCK, ERVE-5, PCLO, AP002478.2, AKR1C3, ENSG00000244259, LINC01779, COG3, DNAJC24, MRPS7, ANO8, ENSG00000279394, SPEN, NRSN2-AS1, SLC35E2B, SNRPF-DT, ENSG00000258384, MPLKIP,
SNORD48, TDP2, KHNYN, TEC, ZNF37BP, OTUB2, IQCH, RANBP17, CDKN2C, COL14A1, GAS7, ZNF786, FBXO46, ENSG00000224032, ZNF568, COPS7B, TOR1AIP1, DXO, SARAF, LINC03146, RAPGEF3, GGNBP2, AOC1
